hypotheses
Homo sapiens, Harmonizome dataset GeneRIF Biological Term Annotations

Set type: biological term
Association: gene-biological term associations from literature-supported statements describing functions of genes
Measurement: association by literature curation

Genes (42):
POU5F1P3 CALR OXTR PGR BDNF MYO6 MAP2K4 IL20RB PGF SOD1 OCA2 DTNBP1 PRRT2 VEGFA PRLR PTPN22 GPX1 IGF1 PON1 CYP2D6 PROM1 HLA-A H2AZ1 HLA-B JAK2
PRL CFTR PXN GHRL TGM2 AR DEFB1 FSHR DRD2 FHL1 ESR1 GSTP1 IL18 INS ESR2 IL20RA PFN1
